Organism: Dictyostelium discoideum
Source: Gene Ontology annotations
Aspect: molecular function
Evidence codes: IBA biological aspect of ancestor

Genes annotated directly (2):
- DDB_G0276321 (AMP-dependent synthetase and ligase domain-containing protein): enables, IBA
- DDB_G0276337 (AMP-dependent synthetase and ligase domain-containing protein): enables, IBA

Further genes annotated to more specific terms (30):
- aslA-1 (hypothetical protein)
- aslB (hypothetical protein)
- aslC-1 (hypothetical protein)
- aslC-2 (hypothetical protein)
- aslD-1 (hypothetical protein)
- aslD-2 (hypothetical protein)
- aslE (hypothetical protein)
- aslF (hypothetical protein)
- aslG-1 (hypothetical protein)
- aslG-2 (hypothetical protein)
- aslH (hypothetical protein)
- aslI-1 (hypothetical protein)
- aslI-2 (hypothetical protein)
- aslJ-1 (hypothetical protein)
- aslJ-2 (hypothetical protein)
- aslK-1 (hypothetical protein)
- aslK-2 (hypothetical protein)
- aslL-1 (hypothetical protein)
- aslL-2 (hypothetical protein)
- aslM (AMP-dependent synthetase and ligase domain-containing protein)
- aslN (AMP-dependent synthetase and ligase domain-containing protein)
- aslO-1 (hypothetical protein)
- aslO-2 (hypothetical protein)
- DDB_G0270106 (hypothetical protein)
- DDB_G0278083 (hypothetical protein)
- DDB_G0279561 (AMP-dependent synthetase and ligase domain-containing protein)
- DDB_G0284963 (hypothetical protein)
- DDB_G0288001 (hypothetical protein)
- fcsA (fatty acyl-CoA synthetase)
- fcsB (fatty acyl-CoA synthetase)

GO term: fatty acid ligase activity
Catalysis of the ligation of a fatty acid to an acceptor, coupled to the hydrolysis of ATP.
Identifier: GO:0015645
Synonyms: fatty-acid ligase activity
Parent terms: is a acid-thiol ligase activity; is a ATP-dependent activity
Child terms with annotated genes: fatty acid-CoA ligase activity (32)
